endoplasmic reticulum membrane
Bos taurus, Gene Ontology annotations

The lipid bilayer surrounding the endoplasmic reticulum.

Identifier: GO:0005789
Synonyms: ER membrane
Parent terms: is a organelle membrane; part of nuclear outer membrane-endoplasmic reticulum membrane network; part of endoplasmic reticulum subcompartment
Child terms with annotated genes: glycosylphosphatidylinositol-N-acetylglucosaminyltransferase (GPI-GnT) complex (6); ER ubiquitin ligase complex (5); signal peptidase complex (6); oligosaccharyltransferase complex (14); fatty acid elongase complex (2); rough endoplasmic reticulum membrane (20); smooth endoplasmic reticulum membrane (9); dolichyl-phosphate-mannose-protein mannosyltransferase complex (2); SREBP-SCAP-Insig complex (3); sarcoplasmic reticulum membrane (28); VCP-NPL4-UFD1 AAA ATPase complex (8); Derlin-1-VIMP complex (2); Derlin-1 retrotranslocation complex (8); extrinsic component of endoplasmic reticulum membrane (1); GPI-anchor transamidase complex (5); MHC class I peptide loading complex (5); UDP-N-acetylglucosamine transferase complex (5); EMC complex (13); lumenal side of endoplasmic reticulum membrane (10); cytoplasmic side of endoplasmic reticulum membrane (22); endoplasmic reticulum tubular network membrane (5); perinuclear endoplasmic reticulum membrane (2); IRE1-TRAF2-ASK1 complex (3)
Aspect: cellular component
Evidence codes: EXP inferred from experiment; IBA biological aspect of ancestor; IDA direct assay; IEA electronic annotation; ISS sequence or structural similarity; TAS traceable author statement

Genes annotated directly (34):
- DTNBP1 (dystrobrevin binding protein 1): located in, ISS
- UFL1 (UFM1 specific ligase 1): located in, IEA; ISS | is active in, ISS; IBA
- PEX16 (peroxisomal biogenesis factor 16): located in, ISS
- STEEP1 (STING1 ER exit protein 1): is active in, IEA | located in, ISS; IEA
- ITPR1 (inositol 1,4,5-trisphosphate receptor type 1): is active in, IBA | located in, EXP PMID:11584008; IDA (part of presynapse; part of axon; part of cerebellum) PMID:1311032; ISS; IEA
- TM7SF2 (transmembrane 7 superfamily member 2): located in, EXP PMID:11784322; IEA | is active in, IBA
- TCAP (titin-cap): colocalizes with, IEA
- TMEM147 (transmembrane protein 147): located in, IEA; ISS | is active in, ISS
- ITPR3 (inositol 1,4,5-trisphosphate receptor type 3): is active in, IBA | located in, EXP PMID:11584008; IEA; ISS
- RDH5 (retinol dehydrogenase 5): is active in, IBA | located in, EXP PMID:9914166; ISS; IEA
- RFT1 (RFT1 homolog): is active in, IBA; IEA | located in, IEA
- BCL2 (BCL2 apoptosis regulator): located in, IEA | is active in, ISS
- ITPR2 (inositol 1,4,5-trisphosphate receptor type 2): is active in, IBA | located in, EXP PMID:11584008; IEA
- DDRGK1 (DDRGK domain containing 1): located in, IEA; ISS | is active in, ISS
- ERLIN2 (ER lipid raft associated 2): located in, IEA | is active in, IBA
- LMF2 (lipase maturation factor 2): located in, IEA | is active in, IBA
- SEC62 (SEC62 homolog, preprotein translocation factor): is active in, IBA; IEA | located in, IEA
- SELENOI (selenoprotein I): located in, IEA; ISS | is active in, IBA; IEA
- MOXD1 (monooxygenase DBH like 1): located in, IEA | part of, IEA
- NFE2L1 (NFE2 like bZIP transcription factor 1): located in, ISS; IEA; ISS PMID:24448410; ISS PMID:27528193
- DGAT1 (diacylglycerol O-acyltransferase 1): is active in, IBA; IEA | located in, IEA; ISS
- PGAP2 (post-GPI attachment to proteins 2): is active in, IBA | located in, ISS
- LOC132345653 (STARD3 N-terminal-like protein): colocalizes with, IBA
- VAMP7 (vesicle associated membrane protein 7): located in, IEA; ISS PMID:16495485
- PAFAH2 (platelet activating factor acetylhydrolase 2): located in, IDA PMID:9405438; IEA
- DPAGT1 (dolichyl-phosphate N-acetylglucosaminephosphotransferase 1): is active in, IDA PMID:2846531 | located in, ISS; IEA
- BAX (BCL2 associated X, apoptosis regulator): located in, ISS
- EEF1A2 (eukaryotic translation elongation factor 1 alpha 2): is active in, ISS; IEA | located in, ISS; IEA
- PTGIS (prostaglandin I2 synthase): located in, IDA PMID:8280118; IEA
- KDELR1 (KDEL endoplasmic reticulum protein retention receptor 1): located in, EXP PMID:8380600; IEA
- PRL (prolactin): located in, TAS
- ALG8 (ALG8 alpha-1,3-glucosyltransferase): located in, IEA; ISS | is active in, ISS; IBA
- LMAN2L (lectin, mannose binding 2 like): located in, IEA | is active in, IBA
- ADIG (adipogenin): is active in, ISS | located in, IEA

Genes annotated directly: is active in, IBA | located in, IEA; ISS (17):
SELENOK HACD2 SARAF VAPA DERL3 YIF1A HACD4 TMCO1 SCAP MIA3 WDR83OS FITM2 VAPB LMF1 HMGCR TMEM213 RCE1

Genes annotated directly: located in, IEA; ISS (49):
PIGM EMC6 ZDHHC4 PIGH RSAD2 TMEM86A ORMDL3 ATG9A CLPTM1L CYP2E1 LTC4S DDOST TBXAS1 ORMDL1 ORMDL2 AGPAT4 STT3A REEP5 LSS MGST1 RHEB CALU TREX1 CFTR EXT2
PMEL HAS2 CYP2U1 EMC2 TMEM98 SEC16B TM4SF20 MEST TLR9 EMC8 BSG GUCY2D PIGW SPCS1 PIGS MMGT1 STIM1 UBA5 SPCS3 CREB3 POFUT3 LPCAT3 GET1 GABARAPL2

Genes annotated directly: is active in, IBA | located in, IEA (63):
PIGZ, MBOAT4, WFS1, SEL1L, DOLPP1, FITM1, AGMO, ELOVL5, SLC35B1, BCAP29, HSD11B1, MOGAT1, TBC1D20, VMA21, RRBP1, DGAT2L6, JAGN1, CEPT1, DCSTAMP, REEP4, AADAC, A0A3Q1LIG6, ERO1B, ALG6, ATP13A1,
AWAT1, HACD1, SOAT2, RTN4, SLC27A2, LOC618076, PIGF, ELOVL7, TMEM178A, LOC515570, PIGN, POMK, SLC35G1, ERGIC3, DPY19L3, SGPP2, MARCHF6, ZMPSTE24, ERLIN1, GDPD3, RHBDF2, DPM3, CLGN, GRAMD2A, ELOVL3,
RETSAT, JPH1, NUS1, DERL2, GOSR2, NCLN, JPH4, PIGO, JPH3, LRIT1, CYB5A, TM6SF2, MYRF

Genes annotated directly: located in, IEA (422):
TOR1A CYP2F1 SRD5A2 TAP2 LOC112447392 E1BE23 CYP2C89 VRK2 OSBPL8 FLRT3 BCAP31 PNPLA6 LOC540544 CYP8B1 FMO4 EGFR ATL3 CERS5 SSR4 TLR8 LOC100138908 G3X6I9 ATP10B SEC31A GRAMD1B
FMO1 LRRC8E OSBPL3 TMEM214 ATF6 CERS3 DHH CLSTN1 OSBPL5 POMT2 A0A3Q1NDB1 RNF26 SEZ6L2 BBS5 BECN1 TMEM43 OSBPL7 CYP2A13 TLR7 MX1 CYP2S1 ALG10 KTN1 ANKLE2 ESYT2
G5E666 PEMT PML ATP11A TAAR1 EMC1 HSP90B1 MCTP1 GPX8 CYP2D6 ALG2 ALOX5AP CYP2B39 LNPK LOC521656 PYURF UBE2J2 TMEM129 A0A3Q1NMV1 LOC112441535 FLRT2 CYP1A1 HHATL SORT1 MMP23
DNAJC16 CYP2C90 LOC615303 CYP2C88 LOC100140223 UGT1A1 DIPK1A ALDH3A2 DHCR24 ATF6B CYP4V2 TMED4 E1B8U6 PSKH1 LOC781197 PTGS1 TUSC3 TXNDC11 KDELR3 ATP11C SEC22C ALG5 LOC100138004 ERGIC1 CERS6
IKBIP ZNRF4 CAMLG GRIN2B ICMT EMC9 PTGFRN ACSL5 TAB1 UGT2B10 MOGS TMBIM4 EXTL2 ASPNAT ELOVL4 DAD1 SEC22A ABCB9 AGPAT3 CYP4B1 CYP26A1 OSBPL6 CYP39A1 AWAT2 ALG1
FICD ATP10A UPK3A ACSL6 LTAP1 RDH10 PLD1 CARD19 SMIM14 LRBA CYP4A11 OTOF RHBDD1 SSR3 XK DRD5 TMED7 SELENON MFSD2A FMO2 DHRS7 KCNK16 CYP2C281 SHH SDR16C5
ACER3 STIM2 HSPA5 MRAP TMED3 LOC539818 A0A3Q1M271 EIF5A2 A0A3Q1MAI6 DUOXA2 SEC24B UCHL1 SORL1 LOC511936 PDCD6 DIPK1B ABCC12 SLC16A11 GPSM1 PLOD3 KCNK12 MBOAT2 CNIH1 TLR3 LOC618733
ZW10 TMCO4 RASGRP1 ALG9 SEC24D PNPLA7 GUCY2C RNF170 EXTL1 DUOXA1 RNF43 TMX3 MBOAT1 A0AAA9S9I6 SLC17A3 MLEC ATP2A3 RETREG3 SHISA2 UBQLN4 SYVN1 LOC509658 FZD6 CYP2C85 GSG1
TRIQK USE1 CYP1A2 LOC100296421 DIPK1C INSIG2 PIGA RTCB ASPH CYP4X1 PI4K2B BNIP1 PPP1R15A ATP2A2 RTN2 MOSPD2 RAB2A CYP7B1 NEU4 SLC8A3 P4HTM DLG1 SEC31B PORCN SOAT1
LRIT3 LRRK2 RPN1 JPH2 DNAJC14 CYP2B6 P22779 CLSTN2 SLC37A1 TAPBP BET1 LOC530929 LOC132342070 OSBP DHDDS SPPL2C FA2H CYP2D43 GRAMD1C G6PC2 PTGS2 TRAF3IP3 ERAP2 JSRP1 LOC785379
SELENOS TMEM238L GRAMD4 VCP KLHL14 SGK1 SPTLC3 USP19 GULO OST4 MAGT1 NOX4 CREB3L2 TMPRSS3 G6PC3 UXS1 CD74 MIA2 LMBR1L CYP2C282 SLC10A7 VMA12 XBP1 TAPBPL SGPL1
CYP1B1 TMEM106C GPAT3 ALG14 CPT1C STX18 CYP3A76 VKORC1L1 ERMP1 PGAP1 DSE ESYT1 CREB3L1 RAB44 FADS2B CREB3L4 PNPLA8 A0A3Q1LKR1 ATG2A ATG2B LOC507016 SLC36A2 GRIN1 LRAT SQLE
ERAP1 ESYT3 ERN2 MARCHF5 CYP46A1 AQP11 STBD1 ZDHHC2 YIF1B TMED9 PREB CYP3A28 SLC39A7 DPM2 MTOR CYP2J30 EPHX1 CYP7A1 CYP2C23 FMO5 LOC509034 TRIM59 LOC614494 RPN2 DST
PANX3 GBA2 SEZ6L SEC63 RIC3 FKBP2 PNLDC1 TEX2 LPGAT1 FLRT1 SRD5A1 RNF5 CYP4A59 ELOVL6 LOC507615 SMPD5 GRM6 GRAMD1A PDZD8 PTDSS2 SREBF1 PIGX LOC100336900 SPTSSA F1MHU6
PARP16 SPINK5 ACSL1 CYP2R1 TMED5 RNF185 LOC534967 SEC11C MTDH SEC22B LOC509184 CYP4A22 GPER1 FADS3 SHISA5 ATP10D POR TMED2 CDKAL1 SLMAP LPCAT2 LRRC59 CDC50B ATL2 SPCS2
POFUT4 SRPRB GPAA1 VPS13A CYP51A1 LOC617301 CYP2C87 F6QSX2 CYP3A24 DIO1 PIGU ERN1 HM13 RNF139 SEC16A LOC100295883 TMED6 ELOVL2 SSR2 AMFR MRAP2 LOC517828 LOC407226 IHH SPTSSB
CYP4F47 PLD4 TMEM174 UBXN4 SSR1 PIGV HSD3B1 A0ABI0NXY6 SREBF2 CYP4F22 DISP3 A0AAA9S9T4 LBR MAN1B1 SEC61B LOC100140261 SEC24C LDAF1 NECAB3 RNF180 PANX2 DNAJC1

Genes annotated directly: is active in, IBA (34):
- A0A3Q1LVG5
- ABHD12B (abhydrolase domain containing 12B)
- ATP13A4 (ATPase 13A4)
- BNIP3 (BCL2 interacting protein 3)
- CALR (calreticulin)
- CALR3 (calreticulin 3)
- CHPT1 (choline phosphotransferase 1)
- CNIH4 (cornichon family AMPA receptor auxiliary protein 4)
- DNAJC25 (DnaJ heat shock protein family (Hsp40) member C25)
- E1BBK7
- ERP44 (endoplasmic reticulum protein 44)
- FAIM2 (Fas apoptotic inhibitory molecule 2)
- FMN1 (formin 1)
- GRINA (glutamate ionotropic receptor NMDA type subunit associated protein 1)
- IFI47 (interferon gamma inducible protein 47)
- LOC614741 (formin-2)
- MLANA (melan-A)
- MYRFL (myelin regulatory factor like)
- REEP2 (receptor accessory protein 2)
- RETREG2 (reticulophagy regulator family member 2)
- RNF175 (ring finger protein 175)
- SEL1L2 (SEL1L2 adaptor subunit of ERAD E3 ubiquitin ligase)
- SGMS2 (sphingomyelin synthase 2)
- SLC27A1 (solute carrier family 27 member 1)
- SLC27A3 (solute carrier family 27 member 3)
- SLC35B4 (solute carrier family 35 member B4)
- SLC37A4 (solute carrier family 37 member 4)
- SVIP (small VCP interacting protein)
- TAPT1 (transmembrane anterior posterior transformation 1)
- TEX261 (testis expressed 261)
- TMEM258 (transmembrane protein 258)
- TRAM2 (translocation associated membrane protein 2)
- VTI1B (vesicle transport through interaction with t-SNAREs 1B)
- WASL (WASP like actin nucleation promoting factor)

Genes annotated directly: is active in, IEA (10):
AGPAT2 ARLN CDK5RAP3 EBP FRRS1L HSD17B3 RNF144A SIK2 TMEM260 UBIAD1

Genes annotated directly: located in, IEA; ISS | is active in, IBA (9):
STING1, SELENOT, RNF186, FDFT1, DNAJB12, BSCL2, DPM1, RHBDF1, PIGB

Genes annotated directly: is active in, IEA | located in, IEA (8):
ALG11, ALG3, B3GLCT, FADS2, HHAT, POMT1, SRD5A3, UBE2J1

Genes annotated directly: is active in, IEA | located in, IEA; ISS (6):
ARV1, HSD17B12, INSIG1, NSDHL, VKORC1, ZDHHC9

Genes annotated directly: is active in, IBA | located in, ISS; IEA (34):
- ABHD12 (abhydrolase domain containing 12, lysophospholipase)
- CCDC47 (coiled-coil domain containing 47)
- CDS2 (CDP-diacylglycerol synthase 2)
- CLCC1 (chloride channel CLIC like 1)
- CYB561D2 (cytochrome b561 family member D2)
- DERL1 (derlin 1)
- DGAT2 (diacylglycerol O-acyltransferase 2)
- DHCR7 (7-dehydrocholesterol reductase)
- DHRS9 (dehydrogenase/reductase 9)
- DNAJB14 (DnaJ heat shock protein family (Hsp40) member B14)
- DNAJC18 (DnaJ heat shock protein family (Hsp40) member C18)
- DOLK (dolichol kinase)
- ERO1A (endoplasmic reticulum oxidoreductase 1 alpha)
- FREY1 (Frey regulator of sperm-oocyte fusion 1)
- HACD3 (3-hydroxyacyl-CoA dehydratase 3)
- HPD (4-hydroxyphenylpyruvate dioxygenase)
- IER3IP1 (immediate early response 3 interacting protein 1)
- KDSR (3-ketodihydrosphingosine reductase)
- PEDS1 (plasmanylethanolamine desaturase 1)
- RETREG1 (reticulophagy regulator 1)
- RNF183 (ring finger protein 183)
- SCD (stearoyl-CoA desaturase)
- SCD5 (stearoyl-CoA desaturase 5)
- SLC37A2 (solute carrier family 37 member 2)
- SLC37A3 (solute carrier family 37 member 3)
- SLC39A13 (solute carrier family 39 member 13)
- SLC51A (solute carrier family 51 member A)
- SLC71A2 (solute carrier family 71 member 2)
- SRPRA (SRP receptor subunit alpha)
- TMBIM6 (transmembrane BAX inhibitor motif containing 6)
- TMEM208 (transmembrane protein 208)
- TMEM39A (transmembrane protein 39A)
- TMX2 (thioredoxin related transmembrane protein 2)
- TRAM1 (translocation associated membrane protein 1)

Genes annotated directly: located in, ISS; IEA (115):
KRTCAP2, PLPP2, PKD2, MAPKAP1, TMEM35A, CREB3L3, HMOX1, PITPNB, SEC61G, ATP6AP2, YIPF7, CYP26B1, ATP2A1, SIGMAR1, ZDHHC20, EMC4, EMC7, SACM1L, MOSPD1, SEC61A1, AGPAT1, TMEM39B, TMEM14A, PSENEN, CERS2,
PIGL, GGCX, SEC61A2, SERP1, SEC23B, TMEM50B, LRRC8C, CYBC1, MBOAT7, MBLAC2, PLPP6, SPTLC1, VMP1, APOO, POMGNT2, SERP2, PSEN1, LMBRD1, EMC3, PIGC, HACL2, ZDHHC16, ARL6IP5, SEC24A, TMED1,
PLN, KDELR2, DIO2, CERS4, CYP19A1, SEC23A, TMED10, MGST2, MARCHF8, UBXN8, EMC10, CHRM3, SAYSD1, CASP4, DEGS1, REEP6, TECR, RPE65, RNF13, CYP17A1, SAR1B, SEC11A, PLPP3, SLC39A1, TMEM151A,
ZFYVE27, EXT1, SAR1A, NRROS, TRIM13, YIPF5, GPAT4, CISD2, PTDSS1, PIGY, CLSTN3, SERINC1, FMO3, RAB18, CYP21A2, CTDNEP1, PIGK, FATE1, TMEM86B, STX17, RTN3, EIF2AK3, PHTF1, DHRS7B, HSD17B6,
TMEM38B, ATP6AP1, PSEN2, PLD3, G6PC1, ATL1, EIF5A, SURF4, RAB21, ZDHHC6, DRD1, MR1, MARCHF2, SEC13, DEGS2

Genes annotated directly: is active in, ISS | located in, ISS; IEA (4):
TMEM68, TMX1, CIDEB, CYB5R3

Further genes annotated to more specific terms (63):
RPS26, CAMK2D, A0A3Q1MSA6, TMEM97, G1K1P6, PDIA3, RNF125, SPPL2B, FKBP1A, P13752, AQP8, SUCO, PTPN1, FTCD, TTYH1, TRAF2, STT3B, UFD1, RPL27, EPM2A, SLC30A7, ERLEC1, CAMK2A, NPLOC4, TRDN,
HAS3, ZC3H12A, CAMK2G, PGRMC1, RYR1, UGT3A2, OSTC, DHRS7C, SRL, PGRMC2, LOC112445968, RYR3, AFG2B, SYNE2, SPPL3, E1BI37, RPS29, BoLA, NOS1, FKBP1B, UBXN1, MACO1, NAPEPLD, TMEM38A, PI4KB,
CYB5D2, RYR2, P13753, RPS28, OS9, FAF1, EPM2AIP1, CAMK2B, PLOD1, PIGT, UBXN7, ARL6IP1, LOC512672
